# fatty acid elongase activity

Organism: Aspergillus nidulans FGSC A4
Source: Gene Ontology annotations
Aspect: molecular function
Evidence codes: IBA biological aspect of ancestor; IEA electronic annotation

Catalysis of the reaction: a very-long-chain acyl-CoA + H+ + malonyl-CoA = a very-long-chain 3-oxoacyl-CoA + CO2 + CoA. This reaction is the first (condensation) step of the four-step fatty acid elongation cycle in the endoplasmic reticulum that extends fatty acids of C-16 or longer with an additional 2-C unit.

Genes annotated directly (3):
- ANIA_08117 (elongation of very long chain fatty acids protein): enables, IBA; IEA
- ANIA_06435 (elongation of very long chain fatty acids protein): enables, IBA; IEA
- ANIA_00981 (elongation of very long chain fatty acids protein): enables, IBA; IEA

Identifier: GO:0009922
Synonyms: elongation of very long chain fatty acids activity; ELOVL; very-long-chain 3-ketoacyl-CoA synthase; very-long-chain 3-oxoacyl-CoA synthase; very-long-chain beta-ketoacyl-CoA synthase
Parent terms: is a acyltransferase activity, transferring groups other than amino-acyl groups
